PPP1R13L
Homo sapiens, Enrichr library Enrichr Submissions TF-Gene Coocurrence

Set type: genes that most often occur with a transcription factor in gene lists submitted by users
Resource: http://amp.pharm.mssm.edu/Enrichr

Genes (299):
ACTA2, ACTB, ACTN1, ACTN4, ADAMTS1, ADGRG1, ADM, AGRN, AHNAK, AHNAK2, AJUBA, AKAP12, ALDH1A3, ALDOA, AMOTL2, ANGPTL4, ANLN, ANXA1, ANXA2, ANXA3, ASS1, ATF3, ATP1B1, AURKB, AXL,
BAG3, BASP1, BCL3, BCL6, BCL9L, BHLHE40, BTG2, C3, CALD1, CAPG, CAPN2, CAV1, CAVIN1, CCN1, CCN2, CCND1, CD44, CD9, CDC42EP1, CDKN1A, CEBPB, CELSR1, CHEK2, CITED2, CLU,
CNN2, COL18A1, COL1A1, COL4A1, COL4A2, COL5A1, COL6A2, COL7A1, CPA4, CRIM1, CRIP2, CSRNP1, CSRP1, CSRP2, CSTB, CXCL10, DDIT4, DDR1, DDR2, DGKA, DHRS3, DLC1, DNPEP, DPYSL2, DSP,
DUSP1, DUSP4, DUSP5, DUSP6, EDN1, EFNA1, EGFR, EGLN3, EGR1, EHD1, EHD2, ENC1, ENO2, EPAS1, EPHA2, EPS8L2, ERRFI1, ETS2, EZR, F3, FADS1, FANCA, FGFR1, FHL2, FLNA,
FLNB, FLNC, FN1, FOS, FOSB, FOSL1, FOSL2, FSCN1, FSTL1, FSTL3, FXYD5, GADD45A, GADD45B, GAPDH, GDF15, GJA1, GPRC5A, GSN, HBEGF, HES1, HHAT, HMGA1, HMOX1, HOOK1, HOOK2,
HSPB1, HSPB8, HSPG2, HYAL1, ICAM1, ID1, ID3, IER3, IFITM3, IGFBP3, INF2, IRS2, ITGA2, ITGA3, ITGA5, ITGA6, ITGAV, ITGB4, ITM2C, ITPR3, JUN, JUNB, JUP, KCTD11, KLF2,
KLF4, KLF5, KLF6, KRT18, KRT19, KRT7, KRT8, KRT80, LAD1, LAMA5, LAMB3, LAMC2, LDHA, LDLR, LGALS1, LGALS3, LGALS3BP, LIF, LIMA1, LIMCH1, LMNA, LMO7, LOXL2, LRIG1, LRP1,
LTBP2, MAFF, MCAM, MGLL, MLF2, MMP2, MRTFA, MT2A, MYADM, MYC, MYH9, MYL9, MYOF, NAV1, NCOA3, NCOR2, NDRG1, NFKBIA, NIBAN2, NOTCH1, NOTCH3, NR4A1, NUAK1, NUPR1, P4HA2,
PALLD, PCDHB16, PDGFA, PDLIM1, PDLIM7, PDPK1, PERP, PFKFB3, PFKP, PGF, PHLDA1, PHLDA3, PKM, PKN1, PLAU, PLAUR, PLEC, PLK2, PLOD2, PMEPA1, POLR1G, PPL, PRG2, PRKCSH, PRNP,
PRSS23, PTP4A3, PTPN14, PTPRF, PXDN, RRAS, RRM2, RUNX1, S100A10, S100A11, S100A16, S100A4, S100A6, SACK1H, SDC1, SDC4, SEMA4B, SERPINB8, SERPINE1, SERPINE2, SERPINH1, SFN, SGK1, SLC16A3, SLC1A5,
SLC2A1, SLC3A2, SLC7A5, SMAD7, SMIM29, SMTN, SOX9, SPARC, SPHK1, STC2, SVIL, SYNPO, TAGLN, TAGLN2, TBC1D2, TGFB1, TGFB1I1, TGFB2, TGFBI, TGM2, THBS1, TIMP1, TIMP3, TINAGL1, TJP2,
TNC, TNFAIP3, TNFRSF12A, TNS1, TNS3, TOP2A, TPM1, TRAF3, TRIB3, TUBA4A, TUBB6, TUFT1, TXNIP, UPP1, VASP, VCAN, VEGFA, VIM, VLDLR, VSIG2, ZFP36, ZFP36L1, ZFP36L2, ZYX
